# primary bacterial infectious disease

Organism: Homo sapiens
Source: Harmonizome dataset DISEASES Experimental Gene-Disease Association Evidence Scores
Set type: disease
Association: gene-disease associations by integrating evidence from experimental studies
Measurement: genetic association by data aggregation from genome-wide association and other genetic association studies

A bacterial infectious disease that results_in infection by bacteria as a result of their presence or activity within the normal, healthy host, and their intrinsic virulence is, in part, a necessary consequence of their need to reproduce and spread. (Human Disease Ontology, DOID_0050338)

Genes (21):
LACC1, SNX20, TNFSF15, RIPK2, ADGB, CFHR3, WT1, C1orf141, CYLD, RBBP8, STXBP5, CDH13, PARD3B, DUSP14, ZNF229, XPO1, TET2, RPS6KA4, PXDNL, GLRX5, AHCYL2
